GO term: double-stranded methylated DNA binding
Species: Gallus gallus
Database: Gene Ontology annotations
Description: Binding to double-stranded methylated DNA. Methylation of cytosine or adenine in DNA is an important mechanism for establishing stable heritable epigenetic marks.
Identifier: GO:0010385
Parent terms: is a double-stranded DNA binding
Aspect: molecular function
Evidence codes: IEA electronic annotation; ISS sequence or structural similarity

Genes annotated directly (3):
- EGR1 (early growth response 1): enables, ISS
- OTUD5 (OTU deubiquitinase 5): enables, IEA
- WT1 (Wilms tumor 1): enables, IEA
